Gene set: (S)-Methylmalonate semialdehyde
Species: Homo sapiens
Database: Harmonizome dataset MW Enzyme Metabolite Associations
Link: https://www.kegg.jp/entry/C06002
Set type: metabolite
Association: protein-metabolite associations from low-throughput or high-throughput metabolomics studies
Measurement: association by data aggregation

Genes (11):
- EHHADH (enoyl-CoA hydratase and 3-hydroxyacyl CoA dehydrogenase)
- ALDH2 (aldehyde dehydrogenase 2 family member)
- HIBADH (3-hydroxyisobutyrate dehydrogenase)
- AOX1 (aldehyde oxidase 1)
- ABAT (4-aminobutyrate aminotransferase)
- ALDH7A1 (aldehyde dehydrogenase 7 family member A1)
- ALDH6A1 (aldehyde dehydrogenase 6 family member A1)
- HADHA (hydroxyacyl-CoA dehydrogenase trifunctional multienzyme complex subunit alpha)
- ALDH9A1 (aldehyde dehydrogenase 9 family member A1)
- ALDH1B1 (aldehyde dehydrogenase 1 family member B1)
- ALDH3A2 (aldehyde dehydrogenase 3 family member A2)
